Set: Adenosine 3',5'-diphosphate
Species: Homo sapiens
Database: Harmonizome dataset HMDB Metabolites of Enzymes
Link: http://www.hmdb.ca/metabolites/HMDB00061
Set type: metabolite
Association: protein-metabolite associations by manual literature curation
Measurement: association by literature curation

Genes (38):
ENPP3, BPNT2, BPNT1, HS3ST3B1, CHST7, CHST1, HS3ST6, HS6ST1, SULT1A2, TPST1, CHST14, GAL3ST1, CHST11, CHST13, HS3ST2, ENPP1, SULT1E1, HS3ST5, CHST15, CHST3, HS6ST2, SULT6B1, NDST4, HS3ST4, SULT2A1,
NDST2, NDST1, CHST12, SULT1A1, HS3ST3A1, NDST3, SULT1A3, HS6ST3, HS3ST1, SULT1C3, AASDHPPT, SULT2B1, TPST2
